# PF-184298

Organism: Homo sapiens
Source: Probes & Drugs

Targets (5):
- SLC6A4 (solute carrier family 6 member 4): cellular pActivity 8.22
- KCNH2 (potassium voltage-gated channel subfamily H member 2): biochemical pActivity 4.7
- SLC6A3 (solute carrier family 6 member 3): cellular pActivity 6.26
- OPRK1 (opioid receptor kappa 1): biochemical pActivity 5.24
- SLC6A2 (solute carrier family 6 member 2): cellular pActivity 7.68
